ribavirin
Homo sapiens, DSigDB

Evidence: approved drug, PubChem bioassay activity

Targets (7):
- ALDH1A1 (aldehyde dehydrogenase 1 family member A1): Potency 25.1189 uM
- CXCL8 (C-X-C motif chemokine ligand 8): Potency 66.8242 uM
- ESR1 (estrogen receptor 1): Ratio Potency (uM) 37.9783 uM; Potency 51.626 uM
- IMPDH1 (inosine monophosphate dehydrogenase 1)
- RORC (RAR related orphan receptor C): Potency 18.8336 uM
- TDP1 (tyrosyl-DNA phosphodiesterase 1): Potency 1.0323 uM; Potency 1.1582 uM; Potency 1.4581 uM
- TP53 (tumor protein p53): Ratio Potency (uM) 13.3332 uM; Potency 13.3332 uM; Potency 31.6228 uM; Potency 64.44 uM
